# acrofrontofacionasal dysostosis 3

Organism: Xenopus tropicalis
Source: Alliance of Genome Resources disease annotations
Evidence codes: IEA electronic annotation

An acrofrontofacionasal dysostosis that is characterized by multiple congenital anomalies and severely impaired psychomotor development and that has material basis in mutation in the NBAS gene on chromosome 2p24.

Associated genes (1):
- nbas (NBAS subunit of NRZ tethering complex): implicated via orthology, IEA based on NBAS (Hsa)

Identifier: DOID:0051104
Synonyms: AFFND3
Parent terms: is a acrofrontofacionasal dysostosis
